Disease: Small pituitary gland
Species: Homo sapiens
Database: DisGeNET, all sources
UMLS: C4022873
Class: Anatomical Abnormality

Score 0.1 to 0.3 (6):
BPTF, FGF8, MED12, SRCAP, COG2, GATAD2B

Score below 0.1, mostly text-mined (1):
- PROP1 (PROP paired-like homeobox 1)
